Organism: Xenopus tropicalis
Source: Alliance of Genome Resources disease annotations
Evidence codes: IEA electronic annotation

Associated genes (3):
- ddx20 (DEAD-box helicase 20): implicated via orthology, IEA based on Gem3 (Dme)
- LOC100144954 (uncharacterized LOC100144954): implicated via orthology, IEA based on Smn (Dme)
- smn1 (survival of motor neuron 1): implicated via orthology, IEA based on SMN1 (Hsa), SMN2 (Hsa), Smn (Dme)

Further genes annotated to more specific terms (2):
vps54, asah1

Disease: childhood spinal muscular atrophy
A spinal muscular atrophy that is associated with the survival of motor neuron protein in childhood and that has material basis in variation in the SMN gene.
Identifier: DOID:0060160
Synonyms: spinal muscular atrophies of childhood; spinal muscular atrophy 1; spinal muscular atrophy of childhood; survival motor neuron spinal muscular atrophy
Parent terms: is a spinal muscular atrophy; is a Nervous System Heredodegenerative Disorders
Child terms with annotated genes: intermediate spinal muscular atrophy (2); spinal muscular atrophy with progressive myoclonic epilepsy (1); juvenile spinal muscular atrophy (2); Werdnig-Hoffmann disease (2)
